Disease: Axonal degeneration/regeneration
Species: Homo sapiens
Database: DisGeNET, all sources
UMLS: C1968790
Class: Finding

Score 0.1 to 0.3 (8):
LMNA, MPZ, RAB7A, MFN2, SLC12A6, KIF1B, GDAP1, LRSAM1
